Disease: congenital stationary night blindness 2A
Species: Xenopus laevis
Database: Alliance of Genome Resources disease annotations
Description: A congenital stationary night blindness that has material basis in mutation in the CACNA1F gene on chromosome Xp11.23.
Identifier: DOID:0110871
Synonyms: congenital stationary night blindness 2A, X-linked; congenital stationary night blindness, type 2; congenital stationary night blindness type 2A; CSNB2; CSNB2A; CSNB, incomplete, X-linked
Parent terms: is a congenital stationary night blindness; is a X-linked recessive disease
Evidence codes: IEA electronic annotation

Associated genes (1):
- cacna1f.L (calcium channel, voltage-dependent, L type, alpha 1F subunit L homeolog): implicated via orthology, IEA based on CACNA1F (Hsa)
